rt1
Homo sapiens, Enrichr library Jensen TISSUES

Set type: genes or proteins expressed in a tissue or cell type
Resource: http://tissues.jensenlab.org/

Genes (14):
APOA1, ART1, CD4, CD8A, EDA, GIMAP5, IFT81, MOG, ODF1, SLC39A7, SNORA70, SPOPL, U6, WDR46
